# GO0002548 monocyte chemotaxis

Organism: Mus musculus
Source: miEAA, miRWalk GO mature

microRNAs (9):
mmu-miR-122-5p, mmu-miR-150-5p, mmu-miR-181a-5p, mmu-miR-200a-3p, mmu-miR-200b-3p, mmu-miR-200c-3p, mmu-miR-31-5p, mmu-miR-429-3p, mmu-miR-9-5p
